maxilla
Danio rerio, ZFIN single-gene phenotypes, by affected structure or process

The dermal maxilla forms part of the upper jaw. It is first visible as a small dorsoventrally oriented rod of bone in the lateral region of the upper jaw. Through anterior ossification it becomes S-shaped, with its anteriormost tip directed medially (4.8 mm NL). The posteroventral end of the maxilla is connected to the dentary by a ligament. Maxillary teeth are absent in cypriniforms, but are present in other ostariophysans. Two barbels are present on the maxilla. The presence of two pairs of maxillary barbels is considered by Cavender and Coburn (1992) to be the primitive condition for the Cyprinidae.

Identifier: ZFA:0000270
Synonyms: maxillae
Parent terms: is a dermal bone; part of dermatocranium; part of palatoquadrate arch
Aspect: zebrafish anatomy

Genes whose perturbation gives this phenotype (22):
- acvr2aa (activin A receptor type 2Aa): (decreased size) WT + MO1-acvr2aa ZDB-PUB-050701-3; (shape) WT + MO1-acvr2aa ZDB-PUB-050701-3; (fused with maxilla) WT + MO1-acvr2aa ZDB-PUB-050701-3
- acvr2ba (activin A receptor type 2Ba): (shape) WT + MO1-acvr2ba ZDB-PUB-050701-3; (decreased size) WT + MO1-acvr2ba ZDB-PUB-050701-3; (fused with maxilla) WT + MO1-acvr2ba ZDB-PUB-050701-3
- ahr2 (aryl hydrocarbon receptor 2): (structure) ahr2<hu3335/hu3335> ZDB-PUB-120117-13
- bka: (fused with maxilla) bka<tft38/tft38> (AB) ZDB-PUB-110119-23; (decreased size) bka<tft38/tft38> (AB) ZDB-PUB-110119-23
- edn1 (endothelin 1): (malformed) edn1<tf216b/tf216b> ZDB-PUB-030304-18; (curved caudal) edn1<tf216b/tf216b> ZDB-PUB-030304-18
- fgf20a (fibroblast growth factor 20a): (malformed) fgf20a<zp3/zp3> (AB) ZDB-PUB-140102-8
- gnptab (N-acetylglucosamine-1-phosphate transferase subunits alpha and beta): (decreased amount) WT + MO1-gnptab ZDB-PUB-150926-4
- gpc4 (glypican 4): (absent) gpc4<hi1688Tg/hi1688Tg>; ir937Tg ZDB-PUB-161203-3
- hes4 (hes family bHLH transcription factor 4): (composition) her9<co66/co66> ZDB-PUB-221230-3; (bone mineralization decreased process quality) her9<co66/co66> ZDB-PUB-221230-3
- kat2a (lysine acetyltransferase 2A): (decreased amount) kat2a<co1007/co1007> (AB) ZDB-PUB-181115-3
- kat2b (lysine acetyltransferase 2B): (decreased amount) kat2b<co1008/co1008> (AB) ZDB-PUB-181115-3
- nkx3-2 (NK3 homeobox 2): (posteroventral orientation) nkx3-2<ua5011/ua5011> (AB) ZDB-PUB-200613-5
- rfc2 (replication factor C (activator 1) 2): (morphology) rfc2<ck179a/ck179a> ZDB-PUB-241008-4
- rfc5 (replication factor C (activator 1) 5): (morphology) rfc5<ck171a/ck171a> ZDB-PUB-241008-4
- skib (SKI proto-oncogene b): (hyperplastic) WT + MO1-skib ZDB-PUB-121010-38
- sox32 (SRY-box transcription factor 32): (decreased size) sox32<ta56/ta56>; el137Tg; kca4Tg/+; y1Tg ZDB-PUB-120106-5; (decreased size) sox32<ta56/ta56>; y1Tg ZDB-PUB-120106-5
- sox9a (SRY-box transcription factor 9a): (decreased size) sox9a<hi1134Tg> ZDB-PUB-050209-1
- sox9b (SRY-box transcription factor 9b): (aplastic) WT + MO2-sox9b + MO3-sox9b ZDB-PUB-050209-1
- tgfb3 (transforming growth factor, beta 3): (ossified) SING + MO1-tgfb3 + MO2-tgfb3 ZDB-PUB-100427-5
- trpm7 (transient receptor potential cation channel, subfamily M, member 7): (composition) trpm7<j124e1/j124e1> ZDB-PUB-050413-15
- unm_tft72: (asymmetrical) unm_tft72<tft72/tft72> (AB) ZDB-PUB-110119-23
- wls (Wnt ligand secretion mediator): (absent) wls<c186/c186>; ir937Tg ZDB-PUB-161203-3
